Organism: Homo sapiens
Source: ChEA3 tissue library, ovary
Content: genes co-expressed with the factor in samples of this tissue

Co-expressed genes (300):
H1-9P, TUBBP1, RARG, MRPL37P1, DISP2, AIRE, PCDHB7, TNFRSF17, AC073052.1, NDUFB4P9, SPDYE18, PUDPP3, HMGB3P26, ARPC3P1, RPS3AP34, HNRNPA3P3, CYP4V2, GS1-383H3.6, RP11-553L6.3, AP003385.2, RP11-568G20.2, RSU1P3, ACTRT2, HNRNPA1P61, C1QBPP1,
CTC-534B23.1, RP4-673D20.6, CHCHD3P2, RP11-118D22.3, GU182343.1, MARK2P17, RPL5P16, RP11-54F2.1, HMGB3P6, PRG2, TUBB8, RP11-1H8.6, SOCS5P5, TSEN15P2, POU5F1B, RPL23AP91, RP3-469D22.1, SEPTIN7P3, AK4P6, RP11-707M1.7, MTCO1P14, NPM1P39, RPS15AP18, RP11-218E15.1, AC008074.5,
MTND1P16, PRKY, PCLO, TRBV12-2, SLC25A41, SNRPEP9, TUBA5P, BCL6B, AC133551.1, SMIM35, MRPL58, RP11-383F6.1, KRT18P12, PCDHGB8P, CIMIP5, RP11-791G16.4, EEF1A1P39, OR2A14, IQCC, CFAP144P1, HOXC9, SHLD2P3, OR5BJ1P, SETP10, RP11-461G12.2,
RTL1, BRDT, CTSE, OR56A1, PVALB, TVP23CP1, ZNF402P, RP11-95M15.2, TP53TG3F, RPS18P13, RP11-263K4.1, RP11-386I23.1, DNAL4, RPL7P21, ZSWIM3, CCDC159, CDC42P5, SIX3, CHCHD3, CYTIP, RPS3AP40, ADAM20P2, RP11-290O12.1, KRT17P7, RP11-557J10.3,
PABPC1L2A, RPS27P20, CNNM2, SEMA3F, FLT3LG, PLXDC1, ASTL, MTCO1P15, DIPK1B, RP11-570G20.1, TSPYL6, RPS7P9, TJAP1, VEGFD, AMER2, NCBP2AS2, AIMP1P1, RPL17P33, RP11-407P15.1, AKR1C5P, AC009950.1, TPM4P1, RP11-619A10.1, MAP3K12, SLC46A2,
HSPD1P10, WDR45, RP4-800G7.2, NOS2P3, GUSBP3, FTLP6, CTC-487M23.8, TTC3P1, CTNNBL1, CLEC19A, RP11-126F18.2, AC026271.5, RP1-276J11.3, NUTM2A, EFCAB7, RP11-644F5.10, C15orf62, RP4-592A1.2, MTND6P19, AC078899.3, AC009506.2, VENTXP4, RP11-129H15.4, ACTG1P9, EZHIP,
RP11-131J4.12, FRG1DP, RP11-140L24.4, TCEAL6, ALMS1P1, AC009022.1, RPL6P27, FXYD5, PRELID1P3, KRT8P48, RP11-885B4.2, HMGB3P14, AC092570.1, RP11-236F9.2, CTC-232H10.1, CH17-385C13.2, OR10T1P, AADACL4, NDUFB4, RP11-338N12.1, OR4Q1P, ELOCP2, PTP4A1P6, AC009474.1, FBXO36P1,
OR5AC4P, IGHV3-57, TAAR4P, RP1-290I10.2, NCAPGP2, OR2H5P, MUTYH, RP5-1025A1.2, RP11-378I6.2, OSBPL9P2, AC012493.1, RP1-27O5.3, RP6-22P16.1, KB-1396H2.2, SUCLA2P3, RP11-339A11.1, YAP1P1, RP11-123C21.3, RP4-792G4.3, RP11-21I4.2, RP11-395G17.1, RP11-728C8.1, RPS4XP19, UGT1A13P, MEGF11,
RP11-745I13.1, RP11-359H3.1, TSPEAR, RP11-203L2.3, IGHV3OR16-6, CAPS2, AC103563.7, DHX29, NPM1P33, PAX2, CATSPER3, RP11-172F4.2, MANSC4, RPL9P30, HIF1AN, AC025263.3, YPEL1, OR4A1P, CHMP3, MTND1P35, RBM22P2, RPL5P20, RP11-428P16.3, SSX4, SSX4B,
AC012066.1, GS1-165B14.2, BX842568.2, ST13P15, SYDE2, VPS26AP1, SLC39A6, HLA-DRB7, BORCS5, IMPDH1P11, RP5-837I24.1, RP11-244K5.6, HDAC1P2, TMEM200C, RP11-175P19.2, RP11-435I10.4, AC007318.5, MADD, MCHR2, MAP6, AC130360.7, RPS18P6, TLR8, KAT7, ANGPT4,
BAALC, RPL7AP56, NIP7P3, AC073055.2, ANKRD62P1, DIAPH2, MRPL45P1, TRPC5, DFFB, RTL5, PPTC7, AP000347.2, RCC2P4, IDH3A, DEFA4, RP11-123M21.2, RAC1P3, KCNA7, HNRNPA1P21, OR10G7, PRELID1P4, RANP8, PRELID1, RP11-443F16.1, RP11-350J20.9,
KCNMB3, TMC7, B4GALNT3, RP11-445O16.2, RP11-318G8.2, KCNAB1, USP8P1, CSPG4P3Y, KCNAB3, MORN1, CENPB, RPL3P6, RBM10, RP11-149F8.3, BTNL8, CSPG4P4Y, PRR29, MT-ND2, ABTB3, TPT1P2, TRMT10B, LTBP2, GOLGA8O, HHIPL1, CYP27C1

Transcription factor: ZFP64 (ZFP64 zinc finger protein)
